Organism: Homo sapiens
Source: KEA3, STRING library
Content: functional partners from STRING

Associated proteins (522):
CCDC137, KHDRBS3, CTTNBP2NL, DDX55, CIMAP3, STRN, MTMR9, WBP4, OR8I2, BARHL1, ROCK2, SPZ1, SRSF10, RFX5, LBX2, MAPK6, TRA2B, DDX28, RALY, TNPO2, SRSF7, DDX1, LLPH, SF3A3, ATP1A3,
HOOK2, PRPF40B, USP11, TRAPPC3, TIA1, CWC22, HASPIN, KITLG, HDAC5, SIK1, PRPF3, RBFOX1, SNRPB, SEC61A2, CADM2, MTMR8, TEKT1, DDX17, SIKE1, PRKAA2, TMEM187, ICA1L, IP6K2, SSX3, DYRK2,
VMA21, SRSF12, HNRNPLL, TTC23, HIVEP3, MAPK12, CDC37, NPAS4, DDX39A, ZNF853, PIM2, KRR1, DHX9, SRSF6, TSSK1B, TEKT2, PTBP3, MYL3, UTP18, SLC2A12, ACTN2, FMR1, CCDC86, DDX3X, RNF20,
EIF5AL1, TOX4, KIAA2012, VGLL2, FEV, CAMK1, HIPK1, MAP2K2, HNRNPR, STK31, SNRPG, TSSK2, PRKCG, SMYD1, SF1, DDX23, HNRNPC, ALG13, IDH3G, SRSF4, DYRK3, KHDRBS1, IP6K1, WWTR1, PRPF6,
PRKAA1, RENBP, MAPK4, MAPK7, GSK3B, SNRPB2, PPP2R2D, HCRTR1, TBC1D8B, PIM3, PRPF39, JPH3, DPEP2, GPAT3, HDAC9, PUS7, BIRC5, NAIP, ELF2, ASF1B, HNRNPM, BIRC2, BAZ1B, GMPR2, NCOA5,
BRD4, U2AF1, DDX10, EBNA1BP2, DUSP5, HSPA4, HIPK2, ATP1A2, TNPO3, EPHB2, U2AF2, RBM17, BCKDK, NOC3L, TDRD12, NKX1-2, SRSF9, STK26, RBM25, ARMH3, MFAP4, TEKT4, NEK6, SART1, MAP3K19,
TEKT5, PHF5A, SLC6A8, MYH1, TXK, ARMC12, STK25, ZNF316, CTSZ, STAU1, PRPF40A, PI4KB, ABL2, HNRNPA3, GDAP1, IMPDH1, NUP98, MYF6, MAPK11, MYEF2, XIAP, RPS6KB1, QKI, SLC2A13, EFTUD2,
OR1L6, SF3A2, MAP3K14, SRSF2, HIPK3, PCBP1, MAPK15, SLC2A8, TOP3B, ATP2A1, RBFOX2, PLXNB3, SNRPC, DDX56, PAK5, TSSK4, SNRNP35, RBM5, CLK3, SRPK1, USF3, RBMX, DDX6, BUB1B-PAK6, IMPDH2,
PPM1L, SRRM2, ARHGAP4, RGS19, ANAPC11, MINK1, BRDT, SNRPD2, CDC40, CAMK4, ILRUN, SEC13, SRSF1, SLC2A10, STK24, CAMKV, PRKCSH, GMPR, TRNAU1AP, TPBG, TRRAP, OGDHL, SLMAP, PUM1, CLEC14A,
ATP6AP2, RMDN3, CLK4, TNNT3, CLK1, MAP3K8, TRAPPC3L, SNRPA1, PPP3R1, SNU13, HNRNPCL1, SRSF3, IPMK, DYRK1B, SLC26A8, TSHZ3, GPR18, LSM8, PNN, MEF2D, PRPF31, STX8, EIF4H, SSR4, CTTNBP2,
PUM2, HNRNPA1L2, DHX16, PPP2R2B, CAMK1D, HRH2, DDX20, KIF6, ACIN1, LUC7L, NAA10, BIRC6, TAB1, MAPK3, YJU2B, MAPK1, ELOB, DDX54, RBM3, DBX2, FRMD5, BIRC8, GARS1, SPRR3, STK11,
RBM39, DDX53, LDHC, SRRM1, AURKA, HUNK, DYRK4, RBM6, TRIB2, DDX47, EEF2K, CSTF2, MSC, BRSK2, AURKC, GUCY1A1, THRAP3, BARX2, NAV2, PMFBP1, SF3B1, PSMA2, STK40, GPR149, SNRNP70,
PPM1G, NIM1K, SF3B5, SEC61A1, PSMD4, EIF4A1, WTAP, ZNF236, PDCD11, PRPF4, ELMOD2, ABCD1, MYOD1, PPP1R42, CELF2, MYH6, SF3B4, RALYL, AURKB, RADX, DDX59, EIF4A3, RBM23, NOP56, NOP10,
MKNK2, DDX18, BCAP31, MYH8, MYOZ2, YAP1, NPM1, SNRPA, DHX58, DDX5, HNRNPCL2, TEKT3, MYOG, VENTX, RGS14, KLF6, ABL1, DBX1, BRIX1, CSNK1A1L, RRP15, LPCAT1, MAP3K5, RBX1, USP39,
FTSJ3, GBE1, RAX, CELF3, BUD13, CLK2, EXOSC1, MST1R, PPP2R2C, YBX3, MAFIP, FARSB, BOLL, DDX24, MTUS2, LRRC47, MELK, ZCRB1, IP6K3, DDX51, STK4, EIF5A2, SFSWAP, TRIB3, BARHL2,
GNL3, DAZL, NUP85, MAP3K6, BRSK1, PKP1, SREK1, PDLIM3, NLE1, CSTF2T, NKX1-1, DDX31, BARX1, TLX3, MYBBP1A, FXR1, LEMD3, MYL11, SRSF5, PCDHA1, TIAL1, CSNK2A3, MYLK4, MTUS1, EXOSC5,
SLIRP, VAPB, PDZD4, DDX4, STRN3, EIF4A2, GAR1, HLX, DDX43, TRA2A, HIPK4, MAP2K6, BPTF, DDX42, BIRC3, BIRC7, ASF1A, CASQ2, POLG2, WDR25, TLX2, DDX21, DDX27, HNRNPA0, VPS52,
DYRK1A, ROCK1, PLAUR, SLC2A6, TSSK6, TNPO1, TNNI1, RRP1B, CHEK1, GSK3A, SNRPD1, RBM10, RRP1, TCAP, MEF2C, LBX1, CGREF1, PGK2, TNIK, DDX49, DHX15, HNRNPDL, DDX39B, TSSK3, CHEK2,
MAP4K4, A1BG-AS1, NUP155, TNNI2, KHDRBS2, CSNK2A1, UBASH3B, BIN1, HNRNPA2B1, HNRNPAB, NRAP, CTSO, PASK, UBQLN1, PHKA2, CIRBP, MAPK14, RNF40, WHRN, LEO1, MYLK2, HECW2, NOP2, SON, BUD31,
LSM2, MDFI, PRP4K, HNRNPD, TRIB1, PRPF38A, EIF4B, PMPCA, PRPF19, COMMD10, UBQLN4, TLX1, TTN, CRNKL1, MAPKAPK2, PPP2R2A, PRPF8, MYO6, VPS50, MAP3K1, RAVER1, PRKRA, NSD3, RGS18, FAR1,
TEX14, RBM34, PAPOLG, NPAS1, MAPK13, TNNC2, RSL1D1, AMHR2, HNRNPA1, KCTD19, PIM1, EIF5A, GPRIN1, DDX46, CSNK2B, DDX50, MYH2, ZRSR2P1, KARS1, RAP1GDS1, NUCLEOLIN, CSNK2A2

Kinase: SRPK3 (SRSF protein kinase 3)
